Relations of Homo sapiens GFER in MSigDB transcription factor motif sets, through Pathway Commons

GFER has its expression controlled by YY1; ZBTB14.